Organism: Homo sapiens
Source: Gene Ontology annotations
Aspect: biological process
Evidence codes: TAS traceable author statement

Genes annotated directly (2):
- PIK3CD (phosphatidylinositol-4,5-bisphosphate 3-kinase catalytic subunit delta): involved in, TAS PMID:20940048
- PIK3CG (phosphatidylinositol-4,5-bisphosphate 3-kinase catalytic subunit gamma): involved in, TAS PMID:18278175

Further genes annotated to more specific terms (1):
- XCL1 (X-C motif chemokine ligand 1)

GO term: natural killer cell chemotaxis
The directed movement of a natural killer cell guided by a specific chemical concentration gradient. Movement may be towards a higher concentration (positive chemotaxis) or towards a lower concentration (negative chemotaxis).
Identifier: GO:0035747
Parent terms: is a lymphocyte chemotaxis
Child terms with annotated genes: mature natural killer cell chemotaxis (1)
